Organism: Mus musculus
Source: Gene Ontology annotations
Aspect: molecular function
Evidence codes: IC inferred by curator; IEA electronic annotation; ISO sequence orthology; ISS sequence or structural similarity; NAS non-traceable author statement

Genes annotated directly (6):
- Adprh (ADP-ribosylarginine hydrolase): enables, ISS; IEA; ISO
- Atp4a (ATPase, H+/K+ exchanging, gastric, alpha polypeptide): enables, ISS
- Kcna4: enables, IEA
- Kcnj11: enables, IC PMID:8630239
- Pklr (pyruvate kinase liver and red blood cell): enables, IEA
- Pkm (pyruvate kinase, muscle): enables, IEA

Genes annotated directly: enables, IEA; ISO (4):
- Acat1 (acetyl-Coenzyme A acetyltransferase 1)
- Atp1a2 (ATPase, Na+/K+ transporting, alpha 2 polypeptide)
- Drg1 (developmentally regulated GTP binding protein 1)
- Pdxk (pyridoxal (pyridoxine, vitamin B6) kinase)

Genes annotated directly: enables, ISO (4):
- Atp1a1 (ATPase, Na+/K+ transporting, alpha 1 polypeptide)
- Cps1 (carbamoyl-phosphate synthetase 1)
- Hdac4 (histone deacetylase 4)
- Kcnj1

Complexes and other annotated entities (2):
- Inward rectifying potassium channel complex, Kir6.2-SUR1: enables, ISS
- KCNQ1-KCNE1 I(Ks) channel complex: enables, NAS PMID:20974964

GO term: potassium ion binding
Binding to a potassium ion (K+).
Identifier: GO:0030955
Synonyms: K ion binding
Parent terms: is a alkali metal ion binding
